Organism: Mus musculus
Source: Alliance of Genome Resources disease annotations
Evidence codes: IEA electronic annotation

Associated genes (13):
- Adora1 (adenosine A1 receptor): marker via orthology, IEA based on Adora1 (Rno)
- Ampd1 (adenosine monophosphate deaminase 1): implicated via orthology, IEA based on AMPD1 (Hsa)
- Apoe (apolipoprotein E): implicated via orthology, IEA based on APOE (Hsa)
- Ckb (creatine kinase, brain): marker via orthology, IEA based on CKB (Hsa)
- Ckm (creatine kinase, muscle): marker via orthology, IEA based on CKM (Hsa)
- Cs (citrate synthase): marker via orthology, IEA based on Cs (Rno)
- Csl (citrate synthase like): marker via orthology, IEA based on Cs (Rno)
- Cst3 (cystatin C): marker via orthology, IEA based on CST3 (Hsa)
- F2 (coagulation factor II): marker via orthology, IEA based on F2 (Hsa)
- Nnmt (nicotinamide N-methyltransferase): marker via orthology, IEA based on NNMT (Hsa)
- Nppb (natriuretic peptide type B): marker via orthology, IEA based on Nppb (Rno)
- Ppargc1a (peroxisome proliferative activated receptor, gamma, coactivator 1 alpha): marker via orthology, IEA based on Ppargc1a (Rno)
- Slc9a3 (solute carrier family 9 (sodium/hydrogen exchanger), member 3): marker via orthology, IEA based on Slc9a3 (Rno)

Disease: left ventricular failure
A congestive heart failure that is characterized by dysfunction of the left ventricle, resulting insufficient delivery of blood to vital organs.
Identifier: DOID:0051064
Synonyms: left heart failure; left ventricular dysfunction; left ventricular dysfunctions
Parent terms: is a Ventricular Dysfunction
